Jensen DISEASES Curated 2025
Organism: Homo sapiens
Source: Enrichr
Each entry lists genes associated with a disease.

CHRONIC GRANULOMATOUS DISEASE: NCF4, CYBA, CYBB, NCF1, NCF2, CYBC1
WARFARIN RESISTANCE: CALU, UGT1A1, ABCB1, VKORC1, CYP4F2, NQO1, CYP2A6
ULCERATIVE COLITIS: IRF5, IL23R, PTPN2, IL10RB, ABCB1, IL10RA
PRIMARY CUTANEOUS T-CELL NON-HODGKIN LYMPHOMA: KRT14, KRT1, KRT5, ACTB, ACTG1
HEREDITARY SENSORY NEUROPATHY: ELP1, RETREG1, NGF, SCN9A, SPTLC1, WNK1, KIF1A, DNMT1
PRIMARY HYPERALDOSTERONISM: PDE11A, MEN1, APC, GNAS, MC2R, FH, ARMC5
GRAVES' DISEASE: HLA-DRB1, CTLA4, IL2RA, TSHR, CD40, SCGB3A2, PTPN22, TG
ROBINOW SYNDROME: WNT5A, ROR2, NXN, GPC4, DVL1, DVL3, RAC3, FZD2
SPONDYLOCOSTAL DYSOSTOSIS: LFNG, HES7, DLL3, TBX6, RIPPLY2, MESP2
ACUTE PROMYELOCYTIC LEUKEMIA: RARA, NUMA1, ZBTB16, AANAT, NPM1, PML, STAT5B
CONGENITAL STATIONARY NIGHT BLINDNESS 1B: LRIT3, SLC24A1, GPR179, GRM6, TRPM1, CABP4
EPITHELIAL AND SUBEPITHELIAL DYSTROPHY: APOE, LTF, KRT3, CLU, KRT12
SKIN CANCER: LGALS7, KRT14, KRT1, KRT5, ACTB, ACTG1
3-METHYLGLUTACONIC ACIDURIA: AUH, DNAJC19, SERAC1, OPA3, CLPB
ADRENAL GLAND HYPERFUNCTION: PDE11A, MEN1, APC, GNAS, MC2R, FH, ARMC5
DISTAL ARTHROGRYPOSIS: TPM2, MYBPC1, FBN2, MYH3, TNNI2, TNNT3
MOOD DISORDER: OPN4, CRY2, PER2, CLOCK, HTR2A, NPAS2
JUVENILE MYOCLONIC EPILEPSY: EFHC1, GABRD, CACNB4, CLCN2, GABRA1
SEASONAL AFFECTIVE DISORDER: OPN4, CRY2, PER2, CLOCK, HTR2A, NPAS2
T-CELL NON-HODGKIN LYMPHOMA: KRT14, KRT1, KRT5, ACTB, ACTG1
ATRIAL HEART SEPTAL DEFECT: CITED2, GATA6, NKX2-5, MYH6, TLL1, ACTC1, TBX20, GATA4
INTESTINAL PSEUDO-OBSTRUCTION: FLNA, ACTG2, MYH11, MYLK, LMOD1
HYPOPHOSPHATEMIA: CLCN5, PHEX, SLC34A3, FGF23, DMP1, ENPP1
RESTLESS LEGS SYNDROME: TOX3, BTBD9, SKOR1, PTPRD, MEIS1, MAP2K5
ATYPICAL HEMOLYTIC-UREMIC SYNDROME: CD46, CFHR5, THBD, CFB, C3, CFI, CFH
CELL TYPE BENIGN NEOPLASM: LGALS7, PRL, KRT14, KRT1, KRT5, ACTB, VHL, ACTG1
HERPES ZOSTER: HLA-B, HLA-A, STAT1, IL10, STAT3, POLR3C, POLR3A
FIBROMYALGIA: HTR2A, ADRB2, COMT, TAAR1, SLC6A4
ESSENTIAL THROMBOCYTHEMIA: CALR, TET2, JAK2, MPL, THPO
OSTEOARTHRITIS: DOT1L, NCOA3, COL11A1, ASTN2, MCF2L, ALDH1A2, GDF5
MEIER-GORLIN SYNDROME: ORC6, CDC6, ORC4, ORC1, CDT1
SENIOR-LOKEN SYNDROME: WDR19, CEP290, NPHP4, IQCB1, NPHP1, SDCCAG8
EXUDATIVE VITREORETINOPATHY: CTNNB1, NDP, TSPAN12, LRP5, FZD4, ZNF408, KIF11
NERVE COMPRESSION SYNDROME: COL5A1, TTR, COL1A1, COL11A1, SH3TC2, GSTM1, IL6R, BGN
MICROCYTIC ANEMIA: HBA2, HBB, ALAS2, ABCB7, HBA1, ATRX, TRNT1, HFE
RETINAL VASCULAR DISEASE: CTNNB1, NDP, TSPAN12, LRP5, FZD4, ZNF408, KIF11
CONGENITAL DYSERYTHROPOIETIC ANEMIA: KLF1, HBB, SEC23B, VPS4A, KIF23, LPIN2, CDAN1, RACGAP1
CORNELIA DE LANGE SYNDROME: RAD21, SMC3, BRD4, ANKRD11, SMC1A, HDAC8, NIPBL
PSORIATIC ARTHRITIS: HLA-B, HLA-DRB1, IL23R, CARD14, IL13, IL12B, HLA-C, TRAF3IP2
SCHIZOAFFECTIVE DISORDER: GABRR1, GABRR3, GABRB3, GABRB1, GABRA5, GABRA4
